# IRF7 (interferon regulatory factor 7)

Organism: Homo sapiens
Source: ChEA3 tissue library, colon
Content: genes co-expressed with the factor in samples of this tissue

Co-expressed genes (300):
DHX58, IFIT3, IFIT2, TYMP, OAS2, CIMAP1B, APOBEC3A, MX1, IFITM2, HLA-B, NTNG2, IFIT1, PARP10, STAT2, RSAD2, NCF1, CD300C, HSH2D, DOK2, ITGB2, SELL, RAB24, IFI44, PTPN6, GMIP,
MSRB1, SMTNL1, NCF1C, FCGR3A, IFI44L, SPI1, WAS, TIPE2, ARHGAP9, CX3CR1, CXCR2P1, LIMD2, MYO1G, HERC5, FCN1, FERMT3, RGS14, NCF4, RGS19, NCF1B, IRF5, LST1, CORO1A, CMPK2, FCGR1BP,
IRF9, CYTH4, ADGRE5, PSTPIP1, SHKBP1, SELPLG, C19orf38, ARHGAP45, ARRB2, TRGV9, ITGAL, ALOX5, UNC93B1, FGR, GMFG, IFITM1, TSC22D4, NFAM1, SNX20, ARHGAP30, RP11-1094M14.8, MNDA, ARHGAP25, TRBV6-6, SIGLEC5,
OSCAR, PCED1B, FES, CARD17P, LRRC25, THEMIS2, BIN2, ARHGEF1, STX11, NRROS, GIMAP4, CLEC4A, CORO7, FMNL1, GPSM3, CCR1, LPAR2, ARAP1, FFAR2, DOK3, LSP1, TMC8, MLC1, FUT7, GRAP2,
CD300A, CD247, RHOG, TFEB, SHISA5, APBB1IP, CD3D, FOLR3, CLEC12A, HCG4P11, LY6E, PRKD2, HCK, FGD3, PARVG, FRAT1, ANXA2R, EPSTI1, R3HDM4, NFE2, TRGC1, FAM78A, SMAP2, HK3, DEF6,
LYL1, NAGK, KCNAB2, HELZ2, NCF2, CD6, GAPT, IL2RB, ITGB7, TECPR1, PILRA, GLIPR2, SP110, GZMM, SAP25, LRCH4, IL17RA, LAT, PIK3CD, SUSD3, RASSF5, AGER, SH2D1B, LILRA6, TBX21,
ARHGDIB, CD5, SLA, TSPAN32, HLA-C, CFP, NBEAL2, SEPTIN1, MTMR14, CD7, TRBV7-9, IFITM3, MYO1F, C11orf21, CD53, LILRB3, MRTFA, CD37, TBC1D10C, LILRB2, SASH3, C16orf54, VSIR, UBXN11, RHBDF2,
CXCR1, CLEC2B, EVL, TRAV12-2, CNPY3, GBP5, CSTA, SH2D2A, RAC2, PLCB2, TRBV19, TRGC2, RNF166, RASGRP2, OAS3, SLC27A3, GPR25, TRBV18, ADAM8, LAT2, CSF3R, CCM2, ATG16L2, JAK3, DEDD2,
HCST, HRH2, S1PR4, SCO2, TMEM140, SHFL, IL16, PLD4, MATK, ADCY7, FPR1, FCGR1CP, MSX2P1, FCRL6, RASAL3, GLT1D1, UNC13D, SH2B2, SIGLEC14, KLRF1, ABCA7, NLRC5, CLEC12B, LCK, CEACAM3,
TRDV2, ALOX5AP, SH2D3C, ARMH1, TRAF3IP3, SIPA1, ACAP1, SIRPB1, S1PR5, ANKRD13D, RARA, TAGLN2, INPP5D, NKG7, LILRA1, TRBV6-1, OLIG1, HLA-E, ARHGAP4, FCGR1A, CD40LG, EMP3, MSL3, UBE2L6, CD2,
TRAT1, FYB1, CTSW, CXorf65, ISG20, TCIRG1, ITGAX, TRBV5-1, MX2, CD52, TEPSIN, GIMAP2, SP140, YPEL3, TRAV8-1, FCHSD1, RIN3, ICAM3, GPR42, NOD2, ACRBP, LILRA2, MED25, TRBV4-1, CD14,
TMIGD2, AIM2, SPOCK2, FRAT2, LILRA5, LY96, RP4-669L17.8, TRBV6-5, DUX4L50, ZDHHC18, LCP1, RASGRP4, CDKN2D, USF1, GIMAP7, TRBV6-2, SIGLEC9, TRDC, IRF1, CD300E, PIK3R5, GCA, MAL, TNK2, ZNF467
